Transcription factor: CHCHD3 (coiled-coil-helix-coiled-coil-helix domain containing 3)
Species: Homo sapiens
Database: ChEA3 tissue library, lymphatic
Content: genes co-expressed with the factor in samples of this tissue

Co-expressed genes (300):
PSMC2, DCPH1, ILF2, MIS18A, NSDHL, PSMC3, EIF4A1P10, RTCB, TUBBP1, TIMMDC1, KARS1, SKA2, PSMA4, TMCO1, VAMP7, PPIL1, DLD, TXNDC9, ACTL6A, CCT6A, AHSA1, MRPL30P1, TIPRL, DERA, XRCC6,
GTF3C6, ZC3H15, VPS72, RNASEH1, TTC1, TXNL1, EIF1AXP1, NDUFA6, OSTC, NDUFAF2, ACAT2, STRAP, NDUFAF1, KNSTRN, PSMD11, CHEK1, DRG1, RP11-665C16.9, NDUFA12, STIP1, HMGB3, RP11-73M18.2, SSBP1, PCMT1, MORN2,
PDCL3, LDHAP4, COPS3, PARK7, HADHA, PPIAP11, HCCS, ATP6V1H, CCDC51, EIF2S1, SNRNP25, SUMO1, PSMC1, PSMC1P1, CCDC43, NPM1P41, MEA1, RP11-500M8.7, TRIAP1, NPM1P24, RPL5P17, PSMD14, SARNP, CCT2, SNX4,
EXO1, RUMY3, SNRPC, MRPL39, DNAJC8, RWDD4, MRPL15, PHF5A, RPF2, NEK2, CACYBPP2, PSMD1, PSMA6, RAN, PSMD4, RP11-553P9.1, HNRNPA1P32, RPL7P37, MRPS7, ZMPSTE24, RPLP0P6, DSCC1, AIMP2, NEDD8, CLP1,
PSMD8, DDX1, NPM1P42, CENPW, RAD51AP1, CCT7, FTSJ3, DPY30, HIRIP3, RPL5P9, SRP54, MRPL45, VDAC1, COQ3, HNRNPR, TIMM23, AP000275.65, HNRNPA1P69, MRPS18A, FDFT1, SHCBP1, EMC4, RP11-111K18.1, CCNB1, AATF,
DCTPP1, TIMM10, ZWILCH, TSFM, RP11-701I24.1, ATP5F1C, CHCHD4, GHITM, POLR1F, DPCD, ARL3, CTD-2132N18.3, CDK7P1, PPIAP26, YEATS4, HAT1, GMNN, RNF5, RP4-612B15.2, PJA1, NME1-NME2, POP7, MRPL30, DCAF13, CDK4,
TIGAR, GDI2, RPL37P23, WDHD1, PPID, GTPBP4, COPS4, CENPQ, METAP2, HNRNPH2, PSMA5, MTHFD1, DENR, CKAP2L, MRPL13, XRCC4, ZCRB1, HNRNPA1P4, PTMAP8, CBX3, SF3A3, HNRNPA1P26, HNRNPA1P20, HSPA9, FEN1,
AC007325.3, AC023491.1, OLA1, CCDC34, HNRNPA1P42, SEC11A, KPNA2, UQCRFS1P1, LSM12, MTCH2, CDC6, HNRNPA1P8, POP1, TCP1, RPS27L, GGCT, AC016739.2, RP11-321N4.5, BRCC3, GAPDHP71, IDH3B, TXNDC12, TMX1, RP11-234B24.6, PLK4,
NHP2, RP11-244F12.1, MRPL58, RPL17P33, MRPL16, HSBP1, RFC2, RPL15P18, C1GALT1C1, ACTG1P12, ARL8B, PSMG1, MTX2, PPIAP22, HNRNPA1P13, TRIP13, NABP2, EME1, MRPL9, HNRNPA1P43, VPS35, STT3A, CHAC2, NDUFC2-KCTD14, EEF1A1P36,
PRKAG1, COMMD3-BMI1, DTD1, DSN1, ATP5F1B, CIAPIN1, EFTUD2, SARS1, ATP5PF, SHMT2, EIF4BP7, GINS2, RP11-536C10.1, UPRT, AK2, MRPL51, RPS3AP4, LRRC42, LYPLA1, RPL7P23, SSB, UBE2V2, EIF2B1, MRPL19, HNRNPA1P67,
DYNC1LI1, COIL, LDHB, KB-1247B1.1, AP000620.1, RPP40, POLE3, TSG101, CEP20, RRM1, AC092106.2, RPL7P58, CCT5, RPL5P29, FAM32A, SNRPB2, RP11-545M17.3, RP11-111F16.2, PKM, CWC27, PPIAL4F, MZT1, LEO1, RHEBP1, NUDCD1,
NPM1P27, RAB8A, CISD1, TSN, TPRKB, FUNDC2P2, EEF1AKMT1, EEF1B2P6, ARHGAP11A, EIF3J, HNRNPM, SOD1, PARPBP, NUDC, CENPS-CORT, MRPS17, EIF4EP2, GRPEL1, RPL7P59, LRR1, RP11-474G23.1, DHFR, MTFR2, POLE2, CCZ1
